Organism: Homo sapiens
Source: miEAA, GO Annotations mature

microRNAs (1):
hsa-miR-144-3p

microRNA set: positive regulation of mitochondrion organization (GO:0010822)
